Transcription factor: ARX (aristaless related homeobox)
Species: Homo sapiens
Database: ChEA3 tissue library, hematopoietic
Content: genes co-expressed with the factor in samples of this tissue

Co-expressed genes (300):
RP11-351N4.4, LAIR2, CD3G, TRBV28, PYHIN1, ARRDC2, OR1A2, NT5DC4, AC069282.6, SLAMF6P1, GM2AP1, PUM3, PIGC, RP11-662I13.1, RP11-548K12.6, BMS1P2, RP11-38O23.7, RP11-155N3.4, MMS22L, GU182357.6, GU182351.11, CCNB2P1, ACOX3, CBX3P3, KIR2DP1,
RPL21P75, HNMT, NANOGP5, TRAV38-2DV8, RP11-572C15.3, RP1-149A16.16, CTD-2195M18.2, C16orf78, GLT6D1, BTD, RPL7L1P11, FLJ42102, RP11-467L13.4, EXOSC3P2, DDN, SLAMF6, ARL4AP1, DEAF1, LGR6, UGT2A1, CFHR1, RP11-473P24.2, RDH10, RP11-159H20.3, RP4-663N10.3,
OR52E6, ZNF965P, AC008069.2, RP11-321L2.3, DUXAP7, RPE65, TRGV10, KIR2DL5A, TCF23, OR11H1, HMGN1P11, RPS20P25, ZFC3H1, RP11-510M2.4, PGBD5, MTND1P10, KLRG1, KIR3DL3, SNX18P4, RP11-399F4.1, DEFB4A, CNOT4, OR7E31P, AC005229.7, NPFFR1,
LAPTM4BP2, ARSK, RABGAP1, RPL21P33, MIPEPP3, AC092664.1, GTF2IRD1, PCDHB2, KCNAB3, AHCYP4, SPA17P1, NAF1, TMEM41B, RP11-420K10.1, EEF1A1P31, C2orf15, ZNF264, ZNF157, RP11-366M4.2, HAP1, SETD6, RP11-111F5.6, MDS2, RPL21P11, EIF4A1P3,
ACMSD, RP11-2I17.1, SLC30A2, NPTXR, MAST1, PLA2G4C, RP11-570P14.1, PRELID3A, AL590235.1, OR7E91P, AC110926.4, RP11-298I3.5, ACCS, LRP2BP, RP11-628J14.1, MOS, BICDL2, XXBAC-BPG13B8.11, RPL21P129, ZNF526, RPL21P119, ZNRF3, RP11-151F5.2, NCK1, FASTKD2,
KIR2DL5B, DCBLD1, SHH, SAA2, MOGAT3, XKR4, CTC-360J11.5, SLC36A3, NRDE2, ZNF383, TOP3A, SSTR2, BRAFP1, RP5-1198O20.5, CEACAM22P, ADPRS, CYP2B7P, NIPAL1, PCDHB1, CCDC142, RP3-393E18.1, SYNC, YWHAQP5, ZNF843, AC005517.3,
RP1-125I3.4, NDUFV3, EDN2, GNG5B, PDGFD, KLC3, BEAN1, OR13I1P, RP11-794C22.2, RPS3AP24, OAF, PROM2, DRC3, GOLGA8A, TNNI1, RPL21P2, ZNF793, RP11-69L16.5, RNF180, RP11-495P10.10, TUBGCP4, SLC19A4P, CYP3A43, DACT3, WDR45BP1,
AC144530.1, CCDC7, FER1L5, RTKN2, ZNF594, A2M, GGT6, BMPR1A, RP13-585F24.1, GGNBP1, HMGB1P8, ZSCAN5A, AARD, TRMT10B, SYN3, NIPBL, CCBE1, AC010677.5, RP11-597G23.1, AC016712.1, FERMT1, TTC39C, RP11-240B13.2, NLRP8, DDX25,
AP003068.18, SLC7A14, MYH7B, DBNDD2, SNTG1, RPL21P120, RP11-50D9.1, CHRNB4, CLK2P1, MEAK7, GARRE1, CEMIP2, PTPRC, STRIP2, RP1-223H12.5, KLRB1, JAM2, RP11-520P18.1, RP11-572P18.1, RPL21P39, RPL12P8, CBX3P8, RNF207, P2RX5-TAX1BP3, BRWD1,
FRG1JP, FRG2, PIBF1, EFCAB14P1, RP11-613M5.2, POLR3A, RP11-384C12.1, INGX, CUX1, FAR2P1, RSF1, TMEM78, DUOXA2, SLC6A14, RP11-693N9.2, LUZP2, RP11-305E17.4, KLHL22, PCDHA10, PAAF1, SYNPO, RP11-267J23.1, FRG1BP, TRAV17, CEP126,
RP11-339A7.1, PNPLA1, RP1-34L19.1, PLPP2, LATS1, RP5-961K14.2, RP11-820K3.3, NRXN3, RP11-734J24.1, RAP1A, GGT2P, SLCO4C1, ALDH1L1, CX3CL1, RPS27P15, GOLGA2P10, EYS, HOGA1, AQR, ZNF527, ZNF583, RSPH10B2, SCIN, KCNN3, TINCR,
DMAC1P1, KLRC4, ASIC4, DNAH7, CYP17A1, C3orf70, RP11-16F15.2, AS3MT, ZIM3, CORIN, TCF7L1, PROCR, B2M, ACTR3C, MIER2, RP1-190J20.2, CABP4, AFG3L1P, TAFA4, PRR27, CAMK2B, RP11-466F5.6, FTLP6, HSBP1L1, HYKK
